# SP7 (Sp7 transcription factor)

Organism: Homo sapiens
Source: ChEA3 tissue library, pancreas
Content: genes co-expressed with the factor in samples of this tissue

Co-expressed genes (300):
GRIN2C MTCO1P48 KRT126P KRT35 GPR45 ATP1B3P1 RBMXL3 CBX3P2 SPATA31E3P GUSBP6 AC084121.17 KCNJ12 WIZP1 ABCA10 RAB27B MRGPRD HTR6 DOCK11 OSR1 KCNIP3 MARK3P1 OR10AH1P AC015922.5 ELK2AP RSPO4
PKD1L1 NRROS ADD2 SCN10A GOLGA8K MRM3P2 NEFLP1 RP5-1055C14.6 IGKV3-34 OR2L2 IGLV3-24 IGLVIV-65 RP11-294J22.5 TRAV23DV6 AZU1P1 CALCP RP11-393B14.2 HMGN1P5 MAGEB5 PPP1R11P2 ADAM11 COL6A4P1 HOXB8 LINC03043 CLUHP10
ME2 KIR2DL2 HCG4P3 CUBN CHEK2P2 CHEK2 RTTN CTD-2319I12.10 AP000361.2 DENND5B IGKV1-8 RP11-603B24.1 PDE10A TTL TBC1D3P1 ICAM5 AC103563.4 CICP9 ABCG4 RAP2B RP3-497J21.1 SH3TC2 SLC6A12 MYH8 Z83313.1
RPSAP50 RP11-54D18.4 IGKV3D-11 RP11-299L17.1 PSMA8 AMD1 RP11-272L13.4 TRGJP2 SEMA3A IGF2BP3 GNE THSD1 TMA16P1 AC008280.3 UHRF2 RP11-569D9.5 USP9YP14 RP11-761N21.2 NFU1P2 LMNTD1 ACKR5 KIF2B NR2F1 RP11-321E2.2 CBY2
RP11-465I4.3 ISM2 ALX4 FOXI2 CCR12P DAMA-236L13.19 CCT7P2 MTND5P1 FERRY3 ANKRD34B RP11-177C12.1 GABRD ADARB1 SLC25A40 RP11-178C3.8 NT5C1A NUP155 SIRPD EBF3 UGT1A12P ALDH7A1 RP11-864G5.1 HOXB9 ERCC6 HSD17B1P1
BFSP1 OR5AK3P MTCYBP21 IGKJ2 USP17L14P FEM1AP3 SLC39A10 LRRC8D DOCK11P1 TBX4 ZNF280A RP6-60B16.1 AC073063.10 OR52K3P RP11-339B21.8 CPSF2 MRPL30 GSG1L DDX11L16 ZFPM2 H2AP UBXN7 GMPS EPHA4 SHC3
TUBB8 RP11-96J15.1 DNER TSNAX-DISC1 METTL8 KRTAP4-1 ZKSCAN5 CIMAP1A SNTB2 TBC1D26 FAM8A6P AGGF1P1 MSNP1 SLC5A3 IPO7P2 F2R PDP2 CDC27 LOC100421166 RP11-395C17.1 ALDH8A1 RP11-819M15.2 MTND6P21 GOLGA8H LIX1L
IQCJ SPEM2 SPRY4 TRAV4 SEH1L TANGO6 SLC25A6P5 HOXB13 LIM2 FAM86GP SCO1 RP4-764D2.1 C1QL4 MOK SERPINB9 HERC2P4 EREG PRSS55 OTOF ADI1 CCDC15 SLC30A3 HECW1 PSPC1P1 BPIFB3
GNB3 ZNF217 MFSD2B LOXHD1 GPSM2 RCAN1 NKX2-5 SRGN CCT6B AC006538.4 ODF2 AC018641.7 ABCA6 CEP170 GTF3C3 L2HGDH IL27RA RASL10B DFFA TFAP2A C5orf52 LIG3 LILRA3 RP11-575G13.2 FO538757.2
DDX11L1 CGREF1 ANKRD28 KCNQ2 DLX1 URB1 CUBNP1 DPYD GPAT3 FSD1 PACSIN1 CCDC166 XXBAC-BPG170G13.31 CCDC73 GINS4 LBX1 TRBV11-1 LIPA GAS1 SGK1 CNN2P9 PGAP1 PTCD3 RP11-876N24.1 FEZ2
MRPS31P5 PSD3 FAM27E3 CMSS1 AKR1E2 SPTLC1P1 SLC45A1 RP11-216L13.17 DLX4 GAPVD1 RABGAP1L WDR35 FAR2 TRDN ALG1L13P FIRRM TBC1D3P2 TCF7 NBPF7P GJC1 NUF2 RP11-550F7.1 RP11-294L11.1 RP11-641D5.1 RP11-712B9.5
MYBPC2 LCE6A SEC14L5 CFAP161 SMIM45 HK2P1 UAP1 AK4P3 DHTKD1 PPARGC1B MCF2 PHKG1P2 CADM2 ARMC10 OTOG TMC3 RUMY3 CALML6 FANCB FAM201B RNF125 DESI2 BRINP3 TULP1 ANK1
